GO term: BH3 domain binding
Species: Macaca mulatta
Database: Gene Ontology annotations
Description: Binding to a BH3 protein domain, present in Bcl-2 family members. The BH3 domain is a potent death domain and has an important role in protein-protein interactions and in cell death.
Identifier: GO:0051434
Parent terms: is a BH domain binding; is a death domain binding
Aspect: molecular function
Evidence codes: IEA electronic annotation; ISS sequence or structural similarity

Genes annotated directly (1):
- BAX (BCL2 associated X, apoptosis regulator): enables, ISS

Genes annotated directly: enables, IEA (4):
BCL2L1, RACK1, BCL2, MCL1
